Compound: CL-424707
Species: Homo sapiens
Database: Probes & Drugs

Targets (4):
- HSD17B10 (hydroxysteroid 17-beta dehydrogenase 10): biochemical pActivity 4.6
- ALDH1A1 (aldehyde dehydrogenase 1 family member A1): biochemical pActivity 4.45
- MAPT (microtubule associated protein tau): biochemical pActivity 4.35
- KDM4E (lysine demethylase 4E): biochemical pActivity 4.45
